Orf virus ORF042 RNA polymerase subunit RPO7
Homo sapiens, Enrichr library Virus-Host PPI P-HIPSTer 2020

Set type: human proteins that interact, or are predicted to interact, with a virus or viral protein
Resource: http://phipster.org/

Genes (45):
APP, ATM, BAG3, CDK2, CSNK2A1, CUL1, CUL3, DAXX, EGFR, EP300, ESR1, EZR, FN1, GSK3B, HDAC1, MSN, NPM1, NR0B2, NR1H4, POLR1C, POLR2B, POLR2C, POLR2J, POLR2J2, PSMD1,
RAD23B, RARA, RXRA, RXRB, SFN, SQSTM1, SRC, STAT3, SUMO2, TARS1, THRA, UBC, UBD, VARS1, YWHAB, YWHAE, YWHAG, YWHAH, YWHAQ, YWHAZ
